inner ear receptor cell stereocilium organization
Danio rerio, ZFIN single-gene phenotypes, by affected structure or process

A process that is carried out at the cellular level which results in the assembly, arrangement of constituent parts, or disassembly of a stereocilium. A stereocilium is an actin-based protrusion from the apical surface of inner ear receptor cells.

Identifier: GO:0060122
Synonyms: inner ear hair cell receptor stereocilium organization; inner ear receptor stereocilium organisation
Parent terms: is a neuron projection development; part of inner ear receptor cell development
Child terms with annotated genes: auditory receptor cell stereocilium organization (2)
Aspect: biological process

Genes whose perturbation gives this phenotype (2):
- pcdh15a (protocadherin-related 15a): (decreased process quality) pcdh15a<psi7/psi7> ZDB-PUB-140813-4
- myo7aa (myosin VIIAa): (disrupted) myo7aa<tn4503/tn4503> (TU) ZDB-PUB-000831-2; (disrupted) myo7aa<ty220/ty220> (TU) ZDB-PUB-000831-2; (disrupted) myo7aa<tc320b/tc320b> (TU) ZDB-PUB-000831-2; 2 more

Further genes annotated to more specific terms (1):
ncoa3
